decreased urine urea nitrogen level
Mus musculus, Mouse Genome Informatics, Mammalian Phenotype annotations of single-gene genotypes

abnormally low amounts of nitrogen in the form of urea in the urine

Identifier: MP:0011467
Parent terms: is a abnormal urine urea nitrogen level

Genes whose perturbation gives this phenotype (8):
- Adcy6 (adenylate cyclase 6): Adcy6<tm1Yich>/Adcy6<tm1Yich> PMID:20466003; Adcy6<tm2Yich>/Adcy6<tm2Yich> PMID:20466003
- Akr1b1 (aldo-keto reductase family 1 member B): Akr1b1<tm1Skc>/Akr1b1<tm1Skc> PMID:10913167
- Cltrn (collectrin, amino acid transport regulator): Cltrn<tm1Thu>/Y PMID:16985211
- Jak1 (Janus kinase 1): Jak1<M1Mhda>/Jak1<+> PMID:23791841
- Sctr (secretin receptor): Sctr<tm1Bkcc>/Sctr<tm1Bkcc> PMID:17283064
- Slc14a1 (solute carrier family 14 (urea transporter), member 1): Slc14a1<tm1Ask>/Slc14a1<tm1Ask> PMID:21849488
- Slc25a23 (solute carrier family 25 (mitochondrial carrier; phosphate carrier), member 23): Slc25a23<tm1Lex>/Slc25a23<tm1Lex> PMID:23344948
- Slc38a3 (solute carrier family 38, member 3): Slc38a3<m1Ingm>/Slc38a3<m1Ingm> PMID:26490457
